primary cutaneous T-cell non-Hodgkin lymphoma
Xenopus tropicalis, Alliance of Genome Resources disease annotations

A peripheral T-cell lymphoma that has material basis in a mutation of T cells.

Identifier: DOID:0060061
Synonyms: cutaneous T-cell lymphoma; cutaneous T-cell lymphomas; granulomatous slack skin
Parent terms: is a peripheral T-cell lymphoma
Child terms with annotated genes: subcutaneous panniculitis-like T-cell lymphoma (2); Sezary's disease (1); mycosis fungoides (4)
Evidence codes: IEA electronic annotation

Associated genes (7):
- ccl20 (C-C motif chemokine ligand 20): marker via orthology, IEA based on CCL20 (Hsa)
- ccl20.2 (C-C motif chemokine 20 gene 2): marker via orthology, IEA based on CCL20 (Hsa)
- ccl20a (C-C motif chemokine 20): marker via orthology, IEA based on CCL20 (Hsa)
- ccr6 (chemokine (C-C motif) receptor 6): marker via orthology, IEA based on CCR6 (Hsa)
- cdkn2b (cyclin-dependent kinase inhibitor 2B): implicated via orthology, IEA based on CDKN2A (Hsa), CDKN2B (Hsa)
- il18 (interleukin 18 gene 1): marker via orthology, IEA based on IL18 (Hsa)
- LOC100496716 (interleukin-18): marker via orthology, IEA based on IL18 (Hsa)

Further genes annotated to more specific terms (7):
LOC101732468, LOC100488536, clu, stat4, hif1a, mhc2-dab, sod2
